mesendoderm development
Sus scrofa, Gene Ontology annotations

The process whose specific outcome is the progression of the mesendoderm over time, from its formation to the mature structure. In animal embryos, mesendoderm development gives rise to both mesoderm and endoderm tissues.

Identifier: GO:0048382
Parent terms: is a anatomical structure development; part of endoderm development; part of mesoderm development
Aspect: biological process
Evidence codes: IEA electronic annotation

Genes annotated directly (2):
- SMIM43 (small integral membrane protein 43): involved in, IEA
- NODAL (nodal growth differentiation factor): involved in, IEA
